# telomere maintenance via semi-conservative replication

Organism: Mus musculus
Source: Gene Ontology annotations
Aspect: biological process
Evidence codes: IEA electronic annotation; ISO sequence orthology

The process in which telomeric DNA is synthesized semi-conservatively by the conventional replication machinery and telomeric accessory factors as part of cell cycle DNA replication.

Genes annotated directly (2):
- Dna2 (DNA replication helicase/nuclease 2): involved in, IEA
- Upf1 (UPF1 RNA helicase and ATPase): involved in, IEA; ISO

Further genes annotated to more specific terms (2):
- Pcna (proliferating cell nuclear antigen)
- Rtel1 (regulator of telomere elongation helicase 1)

Identifier: GO:0032201
Parent terms: is a telomere maintenance; is a cell cycle process; part of nuclear DNA replication
Child terms with annotated genes: mitotic telomere maintenance via semi-conservative replication (3)
